GO term: nucleotide-excision repair complex
Species: Rattus norvegicus
Database: Gene Ontology annotations
Description: Any complex formed of proteins that act in nucleotide-excision repair.
Identifier: GO:0000109
Parent terms: is a nuclear protein-containing complex
Child terms with annotated genes: nucleotide-excision repair factor 1 complex (3); nucleotide-excision repair factor 3 complex (2); ERCC4-ERCC1 complex (5); XPC complex (3)
Aspect: cellular component
Evidence codes: IEA electronic annotation; ISO sequence orthology

Genes annotated directly (2):
- Ercc8 (ERCC excision repair 8, CSA ubiquitin ligase complex subunit): part of, IEA; ISO
- Xpc (XPC complex subunit, DNA damage recognition and repair factor): part of, IEA; ISO

Genes annotated directly: part of, ISO (7):
- Cul4a (cullin 4A)
- Rbx1 (ring-box 1)
- Ercc5 (ERCC excision repair 5, endonuclease)
- Pold1 (DNA polymerase delta 1, catalytic subunit)
- Ercc1 (ERCC excision repair 1, endonuclease non-catalytic subunit)
- Ercc4 (ERCC excision repair 4, endonuclease catalytic subunit)
- Ddb1 (damage-specific DNA binding protein 1)

Further genes annotated to more specific terms (8):
- Slx4 (SLX4 structure-specific endonuclease subunit)
- Ercc3 (ERCC excision repair 3, TFIIH core complex helicase subunit)
- Bivm (basic, immunoglobulin-like variable motif containing)
- Xrcc1 (X-ray repair cross complementing 1)
- Xrcc4 (X-ray repair cross complementing 4)
- Cetn2 (centrin 2)
- Ercc4l1 (excision repair cross-complementing rodent repair deficiency, complementation group 4-like 1)
- Rad23b (RAD23 nucleotide excision repair protein B)
